Disease: Onycholysis
Species: Homo sapiens
Database: Rat Genome Database disease ontology annotations
Description: Separation of nail plate from the underlying nail bed. It can be a sign of skin disease, infection (such as ONYCHOMYCOSIS) or tissue injury.
Identifier: DOID:9000584
Synonyms: Onycholyses; Photo-onycholyses; Photo onycholysis
Parent terms: is a nail disease
Child terms with annotated genes: nonsyndromic congenital nail disorder 9 (13)
Evidence codes: IAGP association of genotype and phenotype

Genes annotated directly (2):
- FZD6 (frizzled class receptor 6): IAGP from ClinVar PMID:25741868
- KRT6A (keratin 6A): IAGP from ClinVar PMID:25741868

Further genes annotated to more specific terms (12):
SREBF2, GATAD2B, PSAT1, GNAS, ARID1B, CTSK, NTRK1, EP300, TINF2, MAP3K7, GJB6, TP63
